# abnormal choriocapillaris morphology

Organism: Mus musculus
Source: Mouse Genome Informatics, Mammalian Phenotype annotations of single-gene genotypes

any structural anomaly of the capillaries forming the inner vascular layer of the choroid of the eye

Genes whose perturbation gives this phenotype (8):
- Ppargc1a (peroxisome proliferative activated receptor, gamma, coactivator 1 alpha): Ppargc1a<tm1Brsp>/Ppargc1a<+> PMID:29925537
- Cd36 (CD36 molecule): Cd36<tm1Mfe>/Cd36<tm1Mfe> PMID:18288886
- Ccr2 (C-C motif chemokine receptor 2): Ccr2<tm1Mae>/Ccr2<tm1Mae> PMID:14566334
- Ccl2 (C-C motif chemokine ligand 2): Ccl2<tm1Rol>/Ccl2<tm1Rol> PMID:14566334
- Ptgs2 (prostaglandin-endoperoxide synthase 2): Ptgs2<tm1Unc>/Ptgs2<tm1Unc> PMID:18288886
- Ldlr (low density lipoprotein receptor): Ldlr<tm1Her>/Ldlr<tm1Her> PMID:18172117
- Efemp1 (epidermal growth factor-containing fibulin-like extracellular matrix protein 1): Efemp1<tm1Lmar>/Efemp1<tm1Lmar> PMID:17664227; Efemp1<tm1Lmar>/Efemp1<+> PMID:17664227
- Cd46 (CD46 antigen, complement regulatory protein): Cd46<tm1Atk>/Cd46<tm1Atk> PMID:27295359

Identifier: MP:0006238
Parent terms: is a abnormal capillary morphology; is a abnormal choroid vasculature morphology
